Organism: Homo sapiens
Source: ChEA3 tissue library, colon
Content: genes co-expressed with the factor in samples of this tissue

Co-expressed genes (300):
RP11-108F13.2 CYP2A7 FMO9P RIMKLBP1 FBXO47 FRG1FP NANOS3 PCDHA6 CLUL1 RP11-542C16.2 DDO FAM178B CTD-3035D6.1 EIF1P3 TMEM267 RP11-231P20.6 CFAP184 SUGT1P2 TPO EIF5AP2 RP11-101E3.5 ANKRD34A EN1 TMPRSS11BNL KB-226F1.4
CH17-385C13.2 RP11-51L5.5 SLC25A27 ZNF628 NRTN MAP9 H2BC19P AOC4P DLX3 RAMAC CTD-2207O23.12 TREM2 CFAP91 RP11-488C13.1 FBXL9P DBP PLA2G5 RP11-339B9.1 CSTL1 H2BP2 TTLL11 ROM1 RP11-680E19.1 CEP19 INSYN1
RBMX2 EGFEM1P KCNQ4 SCARF2 AC098614.2 B9D1 CTD-2349B8.1 PRELID3A MTND4P30 NAP1L1P1 PRICKLE4 KLHL11 SGSM1 ITGB1BP2 SLFN12 SKIC3 HSPA13 CATIP RP11-229P13.2 FITM2 NEFH CCDC22 RPSAP36 PRR23C ZNF436
RP11-89K11.1 REEP1 NAP1L5 RP11-301M17.1 HMGB1P8 AMZ2P1 C1QTNF7 ST20-MTHFS MRO FAH RP11-700E23.3 CCNL1 HSD17B13 LIN37 CTD-2579N5.4 MS4A7 CAMK1 APOO SPTLC1P2 AC079907.1 RP11-42I10.3 USP9YP6 RP11-536P16.8 RP11-598F17.2 RP3-380C13.2
RPL37P21 AB019438.66 AC004866.1 AC005042.1 AC005176.1 AC005176.3 AC006133.3 AC006499.9 AC007274.5 AC007322.5 AC008622.1 AC008641.1 AC009121.1 AC010154.2 AC010518.3 AC011380.1 AC012363.1 AC015818.6 AC016734.1 AC018902.1 AC022210.1 AC023274.4 AC026449.1 AC055866.1 AC063956.1
AC063956.2 AC069157.1 AC069499.1 AC073130.2 AC097463.2 AC098784.1 AC104581.1 AC105009.1 AC137675.1 AF196972.10 AL049872.1 AL135842.1 AL138751.1 AL158839.1 AL162426.1 AL356135.1 AP000350.8 AP001888.1 BTG4P1 CDY12P CDY13P CDY15P CDY8P CH17-184J24.2 CH17-184J24.3
CH17-184J24.4 CH17-184J24.5 CH17-220P3.1 CH17-220P3.2 CH17-220P3.3 CH17-223I5.7 CR759815.1 CR847794.1 CT476828.1 CT476828.10 CT476828.12 CT476828.13 CT476828.14 CT476828.15 CT476828.16 CT476828.17 CT476828.18 CT476828.19 CT476828.2 CT476828.23 CT476828.24 CT476828.25 CT476828.3 CT476828.4 CT476828.6
CT476828.7 CT476828.8 CT476828.9 CTA-125H2.3 CTD-2057D4.2 CTD-2151L9.2 CTD-2194M22.1 CTD-2526L21.2 CTD-3093M3.1 CYP3A137P CYP3A54P DEFB105B DEFB113 DNAJC19P2 FAM90A22 GNG5P1 GPM6BP1 GPM6BP2 GPM6BP3 GU182338.2 GU182339.6 GU182343.5 GU182351.11 GU182354.3 GU182358.3
HLA-DQB3 HLA-N HPRT1P3 HSFY7P HSFY8P IGHD1-1 IGHD1-14 IGHD1-20 IGHD1-26 IGHD1-7 IGHD1OR15-1A IGHD1OR15-1B IGHD2-21 IGHD2OR15-2A IGHD2OR15-2B IGHD3OR15-3A IGHD3OR15-3B IGHD4-11 IGHD4-17 IGHD4-23 IGHD4-4 IGHD4OR15-4A IGHD4OR15-4B IGHD5-12 IGHD5-18
IGHD5-24 IGHD5-5 IGHD5OR15-5A IGHD5OR15-5B IGHD6-13 IGHD6-19 IGHD6-25 IGHD6-6 IGHD7-27 IGHV1OR16-2 IGHVII-1-1 IGHVII-15-1 IGHVII-46-1 IGHVII-49-1 IGHVII-62-1 IGHVII-67-1 IGHVIII-22-2 IGHVIII-25-1 IGHVIII-26-1 IGHVIII-5-2 IGHVIII-67-2 IGHVIII-67-3 IGKV3-34 IGKV3D-34 IGLV3-31
KRT18P53 KRTAP19-10P KRTAP19-11P KRTAP19-9P KRTAP9-10P MTCO1P44 MTCO3P46 MTND1P1 MTND2P3 MTND4LP25 NMTRS-TGA3-1 OR4X7P OR8I4P PNPLA4P1 PRAMEF28P PRELID3BP2 RBBP4P6 REXO1L10P REXO1L11P RP1-197O17.3 RP1-66C13.1 RP1-66C13.2 RP11-1118M6.2 RP11-1236K1.11 RP11-139F9.1
RP11-144A16.4 RP11-145M9.2 RP11-147B8.3 RP11-157B13.1 RP11-157B13.10 RP11-157B13.14 RP11-22K10.1 RP11-23E10.5 RP11-248E9.4 RP11-27G13.5 RP11-295P22.3 RP11-296L20.1 RP11-309H21.4 RP11-31A23.1 RP11-324E6.8 RP11-32B5.4 RP11-331O9.2 RP11-344N17.2 RP11-366N18.5 RP11-373F14.2 RP11-390C19.1 RP11-395E19.5 RP11-408E5.8 RP11-432M8.4 RP11-443C10.3

Transcription factor: HOXD12 (homeobox D12)
